microRNA set: ZPBP
Species: Homo sapiens
Database: miEAA, miRTarBase mature

microRNAs (10):
hsa-miR-1277-5p, hsa-miR-205-3p, hsa-miR-2053, hsa-miR-335-5p, hsa-miR-3671, hsa-miR-4795-3p, hsa-miR-5011-5p, hsa-miR-569, hsa-miR-607, hsa-miR-889-3p
